adhesions of uterus
Caenorhabditis elegans, Alliance of Genome Resources disease annotations

A uterine disease that is characterized by the presence of scar tissue which attaches the uterus to another structure.

Identifier: DOID:13812
Synonyms: band of uterus; intrauterine adhesions; intrauterine synechiae
Parent terms: is a uterine disease
Evidence codes: IEA electronic annotation

Associated genes (3):
- ver-1 (Protein ver-1): implicated via orthology, IEA based on Kdr (Rno) | marker via orthology, IEA based on KDR (Hsa)
- ver-3 (Tyrosine-protein kinase receptor ver-3): implicated via orthology, IEA based on Kdr (Rno) | marker via orthology, IEA based on KDR (Hsa)
- ver-4 (Tyrosine-protein kinase receptor ver-4): implicated via orthology, IEA based on Kdr (Rno) | marker via orthology, IEA based on KDR (Hsa)
